Organism: Homo sapiens
Source: ChEA3 tissue library, endocrine glands
Content: genes co-expressed with the factor in samples of this tissue

Co-expressed genes (300):
GEMIN6, SUZ12P1, CSF2RA, OR7E156P, RPSAP75, RP11-98F19.1, VN1R64P, RP5-994D16.11, CA5A, OR7E106P, DHODH, PRAMEF31P, KRT126P, CTCFL, RP11-23J9.3, VN1R33P, GU182352.1, FGFR3P5, AC005042.3, SLAMF6P1, RP11-548K12.5, RP4-710L4.2, VN1R32P, NCOR1P3, OR5AC4P,
AC114783.1, CTC-312O10.2, BRWD1P2, ZNRF4, LLNLF-136C3.1, RPL23AP76, LSP1P3, POTEA, CTB-56J15.1, ZNF605, RP11-440I14.4, VN1R104P, TIAM2, AC008984.6, RP11-510M2.4, GIMD1, AC079199.2, OR7E55P, ACTRT2, SALL4P5, RBMY2BP, DUXAP4, RP11-505P4.5, PHKG1P1, RP11-24B13.2,
OR4A40P, PTH2, CTD-2144E22.11, RP5-947P14.2, RP11-212D3.2, MED28P2, SSU72L6, OR56A7P, RP11-157F24.1, NCOR1P2, CST9L, RP11-481L19.3, AC021021.1, RP5-1053E7.2, RP11-293F5.8, RP11-486M3.3, DRC8, RP11-96F8.1, FAM166AP1, FMO7P, RP11-72I2.1, KRT33A, OR4M1, ZCCHC13, RP11-210L7.1,
USP17L10, RP5-1125M8.3, DEFB119, RP11-395E19.4, RP5-1193P9.4, CTC-575C13.4, RP11-19P22.7, DEFB128, RP11-368M16.8, HSD17B13, CRYGC, RP4-590F24.1, RP11-499O7.4, RP11-108M11.3, OR4Q3, RP1-48J14.1, OR10J2P, RBMY2EP, RP11-73E17.3, OR13Z2P, MT1CP, RP11-226F19.1, CTD-2526A2.5, RBMY2AP, RBMY2CP,
RBMY2DP, USP9YP32, USP9YP7, SCP2D1, AC063976.1, OR10Q1, OR5G4P, GABPB2, TRMT112P5, CIMIP4, SMIM12P1, OR51C1, AC007967.3, DEFA10P, VN1R53P, GU182353.1, NEFLP1, RP11-311H10.7, RP11-529I21.2, AC104389.32, CETN1, CST11, FRG2DP, NOS2P4, PLXDC1,
RP11-127H13.1, LL22NC03-22A12.12, PRAC2, SAA3P, RPL39P6, CCNYL3, RP11-459D20.1, SNAPC5P1, ANKRD1, RBMX2P4, RP11-61D1.3, RPL29P32, RP11-597M17.2, TP53TG3GP, RP11-352E6.2, RPL39P28, CCND2P1, ASB17, OR1D4, SPIRE2, IGHJ1P, OR1P1, CABP2, SSU72L2, RP11-179D22.1,
OR5H8, RP11-815I9.3, OR4N1P, HMGB4, RP11-415I12.1, DTWD2, GCM1, MED15P8, RP5-859I17.3, TEKTL1, AC079150.2, OR10J7P, DEFB126, CHEK2, RBMY2NP, AC007327.6, RP11-144A16.3, ZNF7, LELP1, RP11-481L19.2, KRT37, RP11-351O2.2, PPP1R2P5, RP11-715G15.2, RPS17P15,
MTRNR2L7, RP11-466P24.5, CTD-2192J16.15, FDPSP8, TRAJ49, RP11-11A5.1, CTD-3035D6.1, MTND1P24, SLC25A5P9, MTATP6P7, RP11-326A13.3, RP11-131M6.3, RP11-11N6.1, PRR20A, PRR20B, PRR20D, PRR20E, TRAV32, RPL13P12, RP5-944M2.4, AC010967.1, RP11-118N24.2, CYP4F44P, MTCO2P29, ATP6V0E1P3,
RP11-496B10.1, RP11-1081K18.1, SLC20A1P3, MTND6P16, DNAJC19P4, SPDYE14, RP1-107N3.2, SMARCE1P7, AC010086.1, RP11-335L23.2, OR9P1P, KRTAP12-3, DEFB107B, RP11-1252D15.1, SLC20A1P2, SLC66A2P1, AC083899.1, OR2AS2P, OR2T3, KRT77, RP5-998N21.3, AC011998.2, OR4P4, OR4T1P, OR4C13,
AL355480.4, PRSS58, CTC-788C1.2, RP11-492M19.3, RP11-325M4.2, OR6V1, RP11-24P24.1, RP11-928F19.3, RBPJP7, RP11-19H6.1, RP11-571E6.4, AC083939.1, IGKV3-31, MTND6P14, RP1-281E18.1, RP1-91N13.1, RP11-932O9.3, SIGLEC30P, RP1-302D9.5, BRWD1P1, RP13-213K19.1, RP11-535E8.2, POM121L13P, RP11-33E15.1, WBP1LP10,
NDUFB2P1, FTHL17, AC117490.2, MTND4LP18, RP11-627K11.5, MTND6P11, RP5-1046G13.2, RP11-505K1.1, OR2T35, AC005178.1, SNRPGP11, OR51P1P, TRMT112P4, RP11-56P9.8, ARL2BPP8, TRAJ41, MTCO3P1, DUXAP6, MRPS21P7, ADAM24P, VN1R4, KRT128P, RBM22P12, KRT43P, SYF2P1,
RP11-1277H1.3, NR1H5P, RP11-626I20.2, RPL18AP15, KIR2DL5A, AC006499.2, OR1A1, RP11-37O16.8, AC009965.1, AC009500.2, CARS1P2, SPINT5P, COX6B1P7, RP11-31H5.1, RP11-157E21.2, AC073465.2, CTD-2542C24.9, IGHVIII-20-2, CH17-219N22.1, RP11-25P11.2, RP5-928E24.4, EIF4EBP2P1, RP11-179H18.8, FAM166AP5, ZACNP1

Transcription factor: ZNF891 (zinc finger protein 891)
